response to organic cyclic compound (GO:0014070)
Danio rerio, FishEnrichr library GO Biological Process 2018

Set type: genes annotated to a Gene Ontology biological process

Genes (44):
- tlr3 (toll-like receptor 3)
- chrnb4 (cholinergic receptor nicotinic beta 4 subunit)
- chrnd (cholinergic receptor nicotinic delta subunit)
- chrna4b (cholinergic receptor, nicotinic, alpha 4b)
- cyp2k22 (cytochrome P450, family 2, subfamily K, polypeptide 22)
- vtg6 (vitellogenin 6)
- ptgs2b (prostaglandin-endoperoxide synthase 2b)
- vtg5 (vitellogenin 5)
- vtg1 (vitellogenin 1)
- esr1 (estrogen receptor 1)
- ahr1a (aryl hydrocarbon receptor 1a)
- chrnb5a (cholinergic receptor, nicotinic, beta 5a)
- chrna3 (cholinergic receptor, nicotinic, alpha 3)
- chrnb2 (cholinergic receptor, nicotinic, beta 2)
- cyp19a1a (cytochrome P450 family 19 subfamily A member 1a)
- ahr2 (aryl hydrocarbon receptor 2)
- chrng (cholinergic receptor, nicotinic, gamma)
- chrna2a (cholinergic receptor nicotinic alpha 2a subunit)
- sult2st3 (sulfotransferase family 2, cytosolic sulfotransferase 3)
- tyr (tyrosinase)
- si:dkey-4c23
- chrnb1l (cholinergic receptor, nicotinic, beta 1 (muscle) like)
- cyp19a1b (cytochrome P450 family 19 subfamily A member 1b)
- cdkn1ba (cyclin dependent kinase inhibitor 1Ba)
- chrnb3b (cholinergic receptor nicotinic beta 3 subunit b)
- chrne (cholinergic receptor, nicotinic, epsilon)
- paqr8 (progestin and adipoQ receptor family member VIII)
- cyp1a (cytochrome P450, family 1, subfamily A)
- ptgs2a (prostaglandin-endoperoxide synthase 2a)
- chrnb5b (cholinergic receptor, nicotinic, beta 5b)
- chrna7a (cholinergic receptor nicotinic alpha 7 subunit)
- cdkn1bb (cyclin dependent kinase inhibitor 1Bb)
- chrna6 (cholinergic receptor, nicotinic, alpha 6)
- chrna5 (cholinergic receptor, nicotinic, alpha 5)
- paqr7a (progestin and adipoQ receptor family member VII, a)
- vtg2 (vitellogenin 2)
- vtg7 (vitellogenin 7)
- ptgs1 (prostaglandin-endoperoxide synthase 1)
- paqr7b (progestin and adipoQ receptor family member VII, b)
- vtg3 (vitellogenin 3, phosvitinless)
- chrnb3a (cholinergic receptor nicotinic beta 3 subunit a)
- vtg4 (vitellogenin 4)
- chrna1 (cholinergic receptor nicotinic alpha 1 subunit)
- chrnb1 (cholinergic receptor nicotinic beta 1 subunit)
